Organism: Homo sapiens
Source: Harmonizome dataset Pathway Commons Protein-Protein Interactions
Set type: interacting protein
Association: protein-protein associations from low-throughput or high-throughput protein-protein interaction data
Measurement: association by data aggregation

Genes (18):
- LAPTM5 (lysosomal protein transmembrane 5)
- SMAD9 (SMAD family member 9)
- UBC (ubiquitin C)
- ATXN1 (ataxin 1)
- MDFI (MyoD family inhibitor)
- SKIL (SKI like proto-oncogene)
- APP (amyloid beta precursor protein)
- SP8 (Sp8 transcription factor)
- HIPK3 (homeodomain interacting protein kinase 3)
- HAND1 (heart and neural crest derivatives expressed 1)
- ATF7IP (activating transcription factor 7 interacting protein)
- SMAD3 (SMAD family member 3)
- HTT (huntingtin)
- PPP1CA (protein phosphatase 1 catalytic subunit alpha)
- RBPMS (RNA binding protein, mRNA processing factor)
- HAND2 (heart and neural crest derivatives expressed 2)
- ZNF512B (zinc finger protein 512B)
- SMAD7 (SMAD family member 7)

Gene list: HEYL
hes-related family bHLH transcription factor with YRPW motif-like. This gene encodes a member of the hairy and enhancer of split-related (HESR) family of basic helix-loop-helix (bHLH)-type transcription factors. The sequence of the encoded protein contains a conserved bHLH and orange domain, but its YRPW motif has diverged from other HESR family members. It is thought to be an effector of Notch signaling and a regulator of cell fate decisions. Alternatively spliced transcript variants have been found, but their biological validity has not been determined. [provided by RefSeq, Jul 2008] (NCBI Entrez Gene Database, 26508)
Link: http://www.ncbi.nlm.nih.gov/gene/26508
